# NR2E3 (nuclear receptor subfamily 2 group E member 3)

Organism: Homo sapiens
Source: ChEA3 tissue library, retina
Content: genes co-expressed with the factor in samples of this tissue

Co-expressed genes (300):
RAX2, PCARE, MAP7, ZNF385B, RPGRIP1, PLCXD2, EPB41L2, PROM1, NTNG2, FRMPD1, NETO1, ABCA4, NRL, RP1, YPEL2, MARCHF1, CHD9, ACSL6, PLCH2, SLC1A7, LRRC4C, CACNA2D4, PTPN13, MEGF11, MYO9A,
TJP2, SSX2IP, GABRR2, SAMD7, CADM2, DRC3, GRAMD1B, WDR17, WDR20, DLG4, PSD, PDE4DIP, FGD4, HS3ST3B1, UNC13B, CABP5, SYP, SEPTIN4, CASZ1, WIF1, GPR160, CHN2, TMEM196, MPP4, PLA2G4C,
TULP1, CACNB2, CNGB1, PDE6B, TNRC6C, HIPK1, CACNA1F, MAK, SYT1, KCNA5, GNB5, ITSN1, CYTH1, LRIT1, MAP2, TMEM237, DSCAML1, PRPH2, CAMK2B, BBS7, CC2D2A, NCOA2, ZNF540, PLXDC1, RNF170,
RORA, ANO2, PCDHAC2, CRX, AGAP1, IMPG2, PRSS35, TPD52, KLHL8, MINAR1, DIRAS2, KLHL18, RS1, PLCD4, IFT88, GUCY2D, LGALSL, PPFIA2, AANAT, PRR35, SERF1A, LRIT3, CNNM4, ELOVL4, SGIP1,
TMEM215, ELMOD1, STX3, EZH1, CLCN4, VPS36, UNC119, NCOA1, LAMP5, KCNB1, SIK2, USH2A, ZNF875, LNP1, AIPL1, CPE, KIAA1614, SAMD11, MTMR7, PAIP2B, KCNV2, PRKACB, PLEKHM3, CPLX4, SVOP,
SERINC4, DGKE, SCAPER, NECAP1, SV2B, GPR179, ADD1, TOGARAM1, RD3L, DOP1A, BBS4, GRK1, SYNE1, ARL6, GNGT1, ARFGEF1, LRIT2, CPEB3, CKB, CPLX3, GAD1, WI2-1896O14.1, GUCA1A, ANKRD33B, RALGAPA1,
FMN1, MYNN, FRMPD2, UBR2, TACR3, BTBD8, HDC, ASB8, AKNA, PHC3, GABRG3, CADM1, GRIK1, MAP3K13, VIPR2, SYT9, MADD, TMEM108, AMPH, CAMK1D, LRRC39, ARL13B, CNGA1, CNTNAP2, SLC6A6,
CABP4, CAMSAP1, THSD7B, PPP2R2B, BBS9, PHLPP2, SLC12A5, SYNGR1, GABRB3, CH17-472G23.4, SLC1A2, LHFPL3, CAMK2D, SLC24A1, RHPN2, UBR3, SERF1B, DUSP26, ANKRD17, VSTM2A, TDRD7, KCNJ14, DOC2B, IMPG1, CDH12,
DOK6, RP11-795F19.5, FABP12, LHFPL4, CNKSR2, SLC24A4, GNAT1, LYST, EPB41L5, DDC, DISC1, NSF, TTC3P1, DDB1, LRTM2, MTUS1, CA2, KAT2B, VPS37A, SAG, ATP6V1B2, GABRG1, SETD2, AHI1, VOPP1,
RIMS2, BRD10, GABRA1, SPON1, ZNF844, NRXN3, GNB1, AKAP9, UBL3, JAK2, DENND4A, RGS9, CDC42EP4, KRT222, HPCAL4, GRM6, DPF3, RDH12, ZPBP, CTBP2, EFR3A, DENND5B, CDHR1, MTMR9, RP11-96L14.7,
PPP1R9A, SAMD15, NDRG3, ENDOV, CCDC177, PCDH15, GPATCH11, GABRR1, ARHGEF9, IGSF11, LIX1, RTN4RL1, HOOK1, CRHR1, PDE6C, SLC15A3, ARHGAP5, GAD2, C1QTNF3, AMIGO1, CCDC146, GLMN, PDZPH1P, ROM1, FAM161A,
ZC3H6, EML6, DRD1, BBS12, ZNF432, EXOC6, TRAK1, LRTM1, AFF2, ATP8A2, RETREG3, KDM5B, SPTBN5, CRYM, TTBK2, NKIRAS1, MREG, DNAJC6, PDE6G, PPM1A, SLC4A10, GPM6B, BLTP1, HERC3, PWWP2A
